Organism: Mus musculus
Source: miEAA, TransmiR Transcription factors precursor

microRNAs (20):
mmu-mir-6399, mmu-mir-12185, mmu-mir-339, mmu-mir-148b, mmu-mir-5113, mmu-mir-709, mmu-mir-3069, mmu-mir-7652, mmu-mir-3101, mmu-mir-7079, mmu-mir-8094, mmu-mir-1306, mmu-mir-3572, mmu-mir-6975, mmu-mir-6236, mmu-mir-3618, mmu-mir-128-1, mmu-mir-1291, mmu-mir-7073, mmu-mir-677

microRNA set: Mapk8
